# gland cell morphology variant WBPhenotype:0000901

Organism: Caenorhabditis elegans
Source: WormEnrichr library Phenotypes WormBase 2018
Set type: genes associated with a phenotype

Genes (10):
ceh-28, daf-4, dbl-1, K03A11.8, let-502, peb-1, pha-2, sma-1, sma-6, unc-89
